# SMAD4 MH2 Domain Mutants in Cancer

Organism: Homo sapiens
Source: Harmonizome dataset Reactome Pathways 2014
Set type: pathway

Genes (70):
ARHGEF18, BAMBI, CBL, CCNC, CCNT1, CCNT2, CDK8, CDK9, CDKN2B, CGN, E2F4, E2F5, F11R, FKBP1A, FURIN, HDAC1, JUNB, MEN1, MTMR4, MYC, NCOR1, NCOR2, NEDD4L, NEDD8, PARD3,
PARD6A, PARP1, PMEPA1, PPM1A, PPP1CA, PPP1CB, PPP1CC, PPP1R15A, PRKCZ, RBL1, RHOA, RNF111, RPS27A, SERPINE1, SKI, SKIL, SMAD2, SMAD3, SMAD4, SMAD7, SMURF1, SMURF2, SP1, STRAP, STUB1,
TFDP1, TFDP2, TGFB1, TGFBR1, TGFBR2, TGIF1, TGIF2, TRIM33, UBA52, UBB, UBC, UBE2D1, UBE2D3, UBE2M, UCHL5, USP15, USP9X, WWTR1, XPO1, ZFYVE9

Link: http://www.reactome.org/PathwayBrowser/#/R-HSA-3311021
